Gene set: Acute myeloblastic leukemia type 6
Species: Homo sapiens
Database: Enrichr library Rare Diseases GeneRIF ARCHS4 Predictions
Set type: genes associated with a disease
Resource: https://www.ncbi.nlm.nih.gov/gene/about-generif

Genes (200):
TNFRSF14, LILRB3, CCDC88B, HLA-E, PRMT2IP, PLEKHO1, LCP2, VAV1, LAPTM5, CYTH4, ELL, RASSF5, NADK, LRRC25, IL17RA, LILRB2, HLA-B, SLC15A3, NFAM1, EVI2B, ITGAX, FGR, MYO1G, NOD2, DNM2,
SECTM1, LILRA1, CCR1, ARHGAP30, TGFB1, RHOG, SLC12A6, RELT, CD53, FMNL1, IRF1, CORO1A, GRK6, ARHGAP45, NCKAP1L, AP5B1, STAT6, UNC13D, NCF1, WAS, PBX2, ADCY7, SH3BP1, ELF4, GPSM3,
SIPA1, EHBP1L1, LGALS9, ARHGAP9, XPO6, PARVG, LSP1, EFHD2, MCL1, TRAPPC10, MAPKAPK2, SIRPB1, HELZ2, ADGRE2, ARRB2, SIRPB2, DENND3, ARHGEF1, MYD88, TLR2, VASP, PREX1, TYK2, STAT5B, IL10RA,
THEMIS2, SIGLEC9, HCLS1, FBRS, TLN1, PIK3CD, PLCB2, ABTB1, ARHGAP27, RPS6KA1, CYBB, RNF19B, TNIP1, FPR1, CSK, TLR4, ARHGEF2, ACSL1, PARP14, STK40, CSF2RB, IRAK3, CD300LB, IGF2R, LRCH4,
OSCAR, HK3, EMILIN2, MX2, RNF149, MGAT1, TNFAIP2, AKNA, TYMP, TCIRG1, TEP1, TMEM127, FCGR2C, SSH2, PPM1M, MYO9B, ATG16L2, AQP9, NCF2, ZDHHC18, GNAI2, PRKCD, PIK3R5, DOCK8, LITAF,
ALOX5, TRIM25, RASSF2, ADGRE5, HLA-A, SIGLEC5, TLR8, SUN2, NCF1C, NFKB2, PLEKHO2, NCF4, AOAH, SYK, KLF13, ADAM8, CHST11, DENND4B, P2RY13, DOCK2, PTAFR, ABCA7, PARP10, RIN3, ITGAM,
GBP2, NLRC5, SMAP2, DOK3, APBB1IP, GAK, STX11, TAP1, UNC93B1, HCK, RAPGEF1, PILRA, CTSS, MAN2B1, CYTH1, CHST15, C5AR1, GRK2, MYO1F, LYN, APOBR, MOB3A, ARHGAP4, BCL3, VSIR,
IRF5, STXBP2, OGFR, CD4, GMIP, LCP1, IL6R, LILRA6, PIK3AP1, SHKBP1, TNFRSF1B, NBEAL2, SPI1, MAP3K3, PTPN6, TBXAS1, NCF1B, ARAP1, CDC42SE1, SBNO2, PPP1R18, DPEP2, CFP, WIPF1, MPEG1
